# ZIC2 (Zic family zinc finger 2)

Organism: Homo sapiens
Source: RegNetwork

Targets (261):
AAMP, ABCA2, ADAMTS1, ADGRA3, AGRN, AKNA, ANK1, ANKRD17, ARHGEF19, ARHGEF25, ARHGEF3, ARHGEF7, ARL5B, ARMCX4, ASCL1, ATP2B4, ATP2C1, B3GNT4, BANK1, BDNF, BRWD1, BSCL2, BSN, BUB3, C17orf107,
C1orf122, C1QL3, CA14, CACHD1, CACNA1A, CACNG8, CBX4, CCNG1, CCSER2, CDK3, CETN3, CFB, CGREF1, CHD2, CIDECP1, CIMAP1C, CLCF1, CLU, COL4A4, COXFA4L2, CPEB2-DT, CSDE1, CSF1R, CTRL, CYP2W1,
DAGLA, DAZAP2, DCTN3, DDX23, DDX3X, DENND10, DENND10P1, DHRS3, DHX30, DHX40, DKK3, DMRTB1, DNAL1, DYNLT3, EBP, EDN3, EIF4A1, EMC3, EML6, ENSA, ESRRG, ETV6, EVPL, FASTKD5, FAT2,
FBN1, FBXL19-AS1, FBXL20, FBXW7, FLVCR2, FOXL2, G3BP2, GATA6, GFRA2, GNA12, GNL1, GRIN2D, GSK3A, HDDC3, HELZ2, HGH1, HMCES, HOTAIR, HOXA10-AS, HOXA11-AS, HOXB7, HOXB8, HPCA, HPX, HSPB2,
HSPB2-C11orf52, HSPBP1, HSPE1, HSPE1-MOB4, ING4, INO80E, INSIG1, JAG1, JKAMP, KDM6A, KIAA0040, KIZ, KLHL5, LHX6, LINC-PINT, LINC00398, LINC01089, LMF1, LOC100128770, LOC100240735, LOC151484, LOC283856, LRG1, LRRTM1, LRTM2,
MAEA, MAP4, MBD5, MID1IP1, MINAR1, MIR124-2HG, MIR17, MIR18A, MIR1914, MIR19A, MIR19B1, MIR20A, MIR3175, MIR3192, MIR324, MIR3659, MIR4292, MIR4690, MIR4728, MIR486-1, MIR497, MIR497HG, MIR5088, MIR647, MIR92A1,
MMP19, MNMIP1, MORF4L1, MOXD1, MTMR11, MUSK, MYCNOS, MYD88, NAV2, NAV3, NDUFA11, NEGR1, NELL2, NFATC4, NFE2L2, NLGN2, NLGN3, NLRP12, NOLC1, NPEPPS, NR2F2, NSMCE1, NTN3, OR51D1, OR51E1,
P3H1, PANTR1, PDGFC, PDLIM4, PHKB, PHLDB1, PIGV, PKP4, PLAGL2, PLXDC2, POLR3F, PPFIBP2, PPP1R11, PRKAG1, PRKCSH, PRMT1, PRRT2, PSMB7, PTCH1, PTCH2, PTK7, RAB21, RAD23A, RARG, RBBP6,
REL, RHBDD3, RHO, RRP8, RSBN1, RUFY3, RUNX1T1, RYBP, SGMS1, SIPA1, SLC13A4, SLC1A2, SLC2A12, SLC35E1, SLC4A10, SLC6A2, SMAD1, SMARCD3, SNORA48, SNORD41, SP7, SPATA24, SPINK4, SPRED3, SQSTM1,
SSRP1, STUM, SUSD6, SYNCRIP, SYNJ1, TAAR2, TAF10, TBC1D24, TBX4, TCF4, THBS3, THOC6, TLCD3B, TLX2, TMEM196, TNK2, TPD52L1, TRERF1, TRIM33, TRPV1, TUBA4B, TWIST2, U2AF2, UBE2A, UBE2Q2,
UBOX5, UNC5A, VCPIP1, WDR18, WNT7B, WWC1, ZBTB20-AS1, ZNF189, ZNF609, ZNF853, ZNRF3
